amino-acid betaine transmembrane transporter activity
Homo sapiens, Gene Ontology annotations

Enables the transfer of betaine from one side of a membrane to the other. Betaine is the N-trimethyl derivative of an amino acid.

Identifier: GO:0015199
Synonyms: betaine transmembrane transporter activity
Parent terms: is a quaternary ammonium group transmembrane transporter activity; is a modified amino acid transmembrane transporter activity
Child terms with annotated genes: glycine betaine:sodium:chloride symporter activity (1)
Aspect: molecular function
Evidence codes: EXP inferred from experiment; IDA direct assay; IEA electronic annotation; ISS sequence or structural similarity

Genes annotated directly (4):
- SLC6A20 (solute carrier family 6 member 20): enables, ISS (has target start location external side of apical plasma membrane; has target end location cytoplasmic side of apical plasma membrane; occurs in cortex of kidney; occurs in brush border membrane)
- SLC22A4 (solute carrier family 22 member 4): enables, EXP PMID:10966938; EXP PMID:33124720; IDA PMID:33124720; IEA
- SLC22A5 (solute carrier family 22 member 5): enables, IDA PMID:33124720; IEA
- SLC22A15 (solute carrier family 22 member 15): enables, IDA PMID:33124720; IEA

Further genes annotated to more specific terms (1):
SLC6A12
